# devised

Organism: Homo sapiens
Source: Harmonizome dataset GeneRIF Biological Term Annotations
Set type: biological term
Association: gene-biological term associations from literature-supported statements describing functions of genes
Measurement: association by literature curation

Genes (10):
MAPK3 TRIM28 PPP4C KRAS DNASE1L3 TGFB1 ERBB2 ESR1 MAPK1 PEA15
